Organism: Homo sapiens
Source: Orphanet rare diseases and associated genes

Associated genes (1):
- STAT2 (signal transducer and activator of transcription 2): disease-causing germline mutation(s), PMID:31836668 PMID:32092142 PMID:36753016

Disease: Pseudo-TORCH syndrome type 3
Identifier: ORPHA:714429
Parent terms: is a Rare syndromic intellectual disability without multiple congenital anomalies/dysmorphic syndrome; is a Type 1 interferonopathy
